Organism: Dictyostelium discoideum
Source: Gene Ontology annotations
Aspect: cellular component
Evidence codes: IBA biological aspect of ancestor; IEA electronic annotation

Genes annotated directly (2):
- lst8 (WD40 repeat-containing protein): part of, IEA; IBA
- raptor (HEAT repeat-containing protein): part of, IEA; IBA

GO term: TORC1 complex
A protein complex that contains at least TOR (target of rapamycin) and Raptor (regulatory-associated protein of TOR), or orthologs of, in complex with other signaling components. Mediates the phosphorylation and activation of S6K. In Saccharomyces, the complex contains Kog1p, Lst8p, Tco89p, and either Tor1p or Tor2p.
Identifier: GO:0031931
Synonyms: nutrient sensitive complex; rapamycin and nutrient-sensitive TOR complex; TOR complex 1; TORC 1 complex; TORC1
Parent terms: is a TOR complex
